GLIS1 (GLIS family zinc finger 1)
Homo sapiens, ChEA3 tissue library, brain

Content: genes co-expressed with the factor in samples of this tissue

Co-expressed genes (300):
RP11-301G21.1, FNDC11, NEFMP1, CPA4, KRT78, MICAL2, LGALS1, CSPG4, CAVIN1, FN1, PDGFRB, LTBP3, ZNF469, FBN1, EHD2, NIBAN2, GREM1, FOXL1, COL6A2, COL7A1, COPZ2, PLEC, QSOX1, THBS2, CNIH3,
ECM1, DDR2, FURIN, MYOF, LOXL1, LMO7, EFEMP2, SEMA7A, PIEZO1, IGFBP7, TLN1, ACTN4, ACTN1, EHBP1L1, IGFBP6, TGFB1, MVP, C11orf96, TBX18, ANXA11, S100A6, SH3PXD2A, PFKP, PTGER2, APCDD1L,
MYH9, ASPH, NBL1, RP11-295K3.1, LOXL2, VASN, PNPLA6, COL13A1, TPM2, RTL3, COL6A1, TCIRG1, CAV1, ANXA6, INF2, ANKRD52, TPD52L2, MYL9, SPEG, NCOR2, LIMK1, MBOAT7, COL6A3, ECE1, TBC1D9,
TNS2, IDUA, AHR, KIFC3, COL5A3, ITGB1, TGFBR2, AP2M1, NID2, SSC5D, LRP1, ADAMTSL1, CXCL12, TPM4, ABLIM3, CAVIN3, ITGA3, RRBP1, TPCN1, P4HB, LASP1, CEP170B, MMP14, BHLHE40, NOMO1,
PLP2, CLIC4, CD109, TMBIM1, CTSD, FOXC2, ITGA5, MLPH, NHERF2, INHBA, ARHGDIA, CHPF2, PITRM1, RP11-350J20.9, LTBP2, TMCO4, TBX2, KLF2, SYNJ2, CHPF, TFE3, FOSL2, PAPSS2, MAN1B1, FAM20C,
RUSF1, LAMP1, PLPP4, COL5A2, MYO9B, COL16A1, NUCB1, CAPN2, OGFR, ARFGAP1, RAB11FIP5, GAS2L1, ACADVL, JADE2, MPRIP, RCN3, CPNE7, PYGB, CEMIP, NPAS2, CDH13, SFXN3, GFPT2, STEAP3, SMTN,
P4HA2, CTIF, KIF1C, RP11-5A19.5, PKM, KRASP1, SPTBN4, MXRA8, RP11-206L10.8, RPS6KA4, TRAM2, TBC1D2, PIP5K1C, SYCE1, KANK2, NOMO2, ISY1-RAB43, AP2A1, NFE2L1, AQP12A, BCL9L, FXYD5, IRAK1, SETP21, COL1A2,
PHLDA2, LMF2, ARHGAP23, B3GNT9, SQSTM1, SNED1, NACC1, BSG, BHLHE41, TBC1D9B, PTPA, FLNA, PPP6R1, ENG, KCNT1, HNRNPA1P56, PPP1R12C, DVL1, CDC42EP1, MINK1, PLOD2, CRAT, MAPK8IP3, ABHD2, NT5E,
ADAMTS14, ITGB3, ANKRD24, CAPNS1, MGLL, TRIO, HTRA1, TIMP2, RP11-93L14.1, BDKRB2, TSPAN9, ANKH, CFH, NFIX, PITPNM2, NFIC, CLPTM1, IQSEC2, PLCH2, IGFBP4, CCDC80, GAS6, PSAP, MICAL3, THBS1,
DGKZ, MYOCD, RAB11FIP3, BMP1, MIB2, PLOD1, PCOLCE, COL1A1, RP11-5P18.10, FKBP8, ZFYVE28, MICALL2, INTS1, CALCOCO1, SPOCD1, FSTL3, COL5A1, RHOC, CLEC11A, UNC5A, RP11-958N24.1, AFAP1, CAMTA2, DPP7, PGR,
S100A16, TRAV29DV5, TGFBI, PACS1, MEDAG, KRTAP1-5, OPTN, MROH1, PVR, PLXND1, LOX, MSC, ABTB1, ZYX, WDR1, IRF2BP1, SCAF1, RP11-613F22.6, TIMP1, ANAPC2, MRGPRF, PKD1, ADAM12, PKD1P1, SUN2,
GRIN1, TOM1L2, TGOLN2, RP11-1212A22.1, SEC61A1, KLC2, LAMB1, EMILIN1, MMP2, TNXB, ESYT2, VWA5B2, GLIPR1, SH2B3, COL12A1, ICAM5, SLC16A3, HK1, MYO18A, PRKCSH, MT2A, LAMA4, STX1A, SEC14L5, CAPZB
